Organism: Homo sapiens
Source: Probes & Drugs

Targets (5):
- LMNA (lamin A/C): biochemical pActivity 5.35
- CA2 (carbonic anhydrase 2): biochemical pActivity 5.29
- MCOLN3 (mucolipin TRP cation channel 3): biochemical pActivity 5.67; cellular pActivity 5.8
- CA12 (carbonic anhydrase 12): biochemical pActivity 6.65
- CA9 (carbonic anhydrase 9): biochemical pActivity 7.05

Compound: N-Biphenyl-2-yl-toluol-4-sulfonamide
